Organism: Mus musculus
Source: miEAA, miRPathDB GO Biological process mature

microRNAs (6):
mmu-miR-148a-3p, mmu-miR-148b-3p, mmu-miR-152-3p, mmu-miR-1960, mmu-miR-378a-3p, mmu-miR-509-5p

microRNA set: positive regulation of T cell proliferation
